Compounds and their targets, Probes & Drugs
Organism: Homo sapiens

PD169615: CTSC (covalent)
PD169637: CTSC (covalent)
PD138442: CTSC (covalent; biochemical pActivity 5.2)
PD169603: CTSC (covalent; biochemical pActivity 5.67; cellular pActivity 5.67)
PD169604: CTSC (covalent; biochemical pActivity 5.69; cellular pActivity 5.69)
PD169608: CTSC (covalent; biochemical pActivity 5.79; cellular pActivity 5.79)
PD169611: CTSC (covalent; biochemical pActivity 5.82; cellular pActivity 5.82)
PD138389: CTSC (covalent; biochemical pActivity 5.9; cellular pActivity 6.3)
PD138401: CTSC (covalent; biochemical pActivity 6.0)
PD169609: CTSC (covalent; biochemical pActivity 6.08; cellular pActivity 6.08)
PD138399: CTSC (covalent; biochemical pActivity 6.0; cellular pActivity 5.9)
PD169605: CTSC (covalent; biochemical pActivity 6.11; cellular pActivity 6.11)
PD169607: CTSC (covalent; biochemical pActivity 6.11; cellular pActivity 6.11)
PD169599: CTSC (covalent; biochemical pActivity 6.18; cellular pActivity 6.18)
PD169600: CTSC (covalent; biochemical pActivity 6.32; cellular pActivity 6.32)
PD169601: CTSC (covalent; biochemical pActivity 6.3; cellular pActivity 6.3)
PD169616: CTSC (covalent; biochemical pActivity 6.3; cellular pActivity 6.3)
PD138404: CTSC (covalent; biochemical pActivity 6.3; cellular pActivity 6.4)
PD169610: CTSC (covalent; biochemical pActivity 6.41; cellular pActivity 6.41)
PD138397: CTSC (covalent; biochemical pActivity 6.4; cellular pActivity 6.3)
PD169629: CTSC (covalent; biochemical pActivity 6.51; cellular pActivity 6.51)
PD169614: CTSC (covalent; biochemical pActivity 6.57; cellular pActivity 6.57)
PD138398: CTSC (covalent; biochemical pActivity 6.5; cellular pActivity 6.8)
PD169613: CTSC (covalent; biochemical pActivity 6.66; cellular pActivity 6.66)
PD169612: CTSC (covalent; biochemical pActivity 6.76; cellular pActivity 6.76)
PD138406: CTSC (covalent; biochemical pActivity 6.7; cellular pActivity 6.7)
PD169624: CTSC (covalent; biochemical pActivity 6.81; cellular pActivity 6.81)
PD169627: CTSC (covalent; biochemical pActivity 6.87; cellular pActivity 6.87)
PD169618: CTSC (covalent; biochemical pActivity 7.15; cellular pActivity 7.16)
PD138408: CTSC (covalent; biochemical pActivity 7.2)
PD138414: CTSC (covalent; biochemical pActivity 7.2)
PD138418: CTSC (covalent; biochemical pActivity 7.4)
PD169619: CTSC (covalent; biochemical pActivity 7.49; cellular pActivity 7.49)
PD138393: CTSC (covalent; biochemical pActivity 7.6)
PD138421: CTSC (covalent; biochemical pActivity 7.8; cellular pActivity 7.8)
PD138443: CTSC (covalent; biochemical pActivity 7.8; cellular pActivity 7.8)
PD138416: CTSC (covalent; biochemical pActivity 7.9; cellular pActivity 7.9)
PD138438: CTSC (covalent; biochemical pActivity 7.9; cellular pActivity 7.9)
PD169626: CTSC (covalent; biochemical pActivity 8.0; cellular pActivity 8.0)
PD138440: CTSC (covalent; biochemical pActivity 8.0; cellular pActivity 8.1)
